Organism: Mus musculus
Source: Gene Ontology annotations
Aspect: biological process
Evidence codes: IMP mutant phenotype

Genes annotated directly (1):
- Zg16 (zymogen granule protein 16): acts upstream of or within, IMP PMID:27849619

GO term: suppression of symbiont entry into host
Any process in which an organism stops, prevents, or reduces the frequency, rate or extent to which it enters into a second organism, where the two organisms are in a symbiotic interaction.
Identifier: GO:0052373
Synonyms: suppression of symbiont entry into host by host
Parent terms: is a defense response to symbiont
